Organism: Xenopus tropicalis
Source: Gene Ontology annotations
Aspect: molecular function
Evidence codes: IBA biological aspect of ancestor; IEA electronic annotation

Genes annotated directly (1):
- icmt (isoprenylcysteine carboxyl methyltransferase): enables, IEA; IBA

GO term: protein C-terminal S-isoprenylcysteine carboxyl O-methyltransferase activity
Catalysis of the reaction: S-adenosyl-L-methionine + protein C-terminal S-farnesyl-L-cysteine = S-adenosyl-L-homocysteine + protein C-terminal S-farnesyl-L-cysteine methyl ester.
Identifier: GO:0004671
Synonyms: protein-S-isoprenylcysteine O-methyltransferase activity
Parent terms: is a protein C-terminal carboxyl O-methyltransferase activity; is a S-adenosylmethionine-dependent methyltransferase activity
